Relations of Homo sapiens PFKM in curated interaction databases, through Pathway Commons

PFKM interacts with ACE2 (BioGRID) [PMID 36057605]; AGO2 (BioGRID) [PMID 25681748]; ALDOA (BioGRID) [PMID 33082514]; ANAPC2 (BioGRID) [PMID 34079125]; APEH (BioGRID) [PMID 26344197]; ARFIP1 (BioGRID) [PMID 26344197]; ARFIP2 (BioGRID) [PMID 26344197]; ARHGAP24 (BioGRID) [PMID 36168627]; ARHGAP44 (BioGRID) [PMID 33961781]; ARHGDIA (BioGRID) [PMID 26344197]; ARNT (BioGRID) [PMID 25974097]; ATP6V0A4 (BioGRID/HPRD) [PMID 12649290]; AURKA (BioGRID) [PMID 26344197]; AURKB (BioGRID) [PMID 31586073]; AXL (IntAct/BioGRID) [PMID 35384245]; BCL2L14 (IntAct/BioGRID) [PMID 30833792]; BIRC3 (BioGRID) [PMID 30948266]; BRCA1 (BioGRID) [PMID 26831064]; C9orf78 (BioGRID) [PMID 35241646]; CAPZA2 (IntAct/BioGRID) [PMID 26496610]; CAV3 (BioGRID/HPRD) [PMID 9252390]; CBFA2T3 (BioGRID) [PMID 25974097]; CCNF (BioGRID) [PMID 36114006]; CDC42 (BioGRID) [PMID 31871319]; CDC5L (IntAct/BioGRID) [PMID 20467437].
PFKM interacts with CFTR (IntAct) [PMID 26618866]; CHMP4C (BioGRID) [PMID 31586073]; CIT (BioGRID) [PMID 31586073]; CKAP5 (IntAct/BioGRID) [PMID 26496610]; COMMD4 (BioGRID) [PMID 26344197]; CPPED1 (BioGRID) [PMID 26344197]; CTH (BioGRID) [PMID 26344197]; CUL3 (IntAct/BioGRID) [PMID 21145461]; DCP1A (BioGRID) [PMID 24778252]; DCP2 (BioGRID) [PMID 24778252]; DHFR2 (BioGRID) [PMID 34079125]; DLC1 (IntAct/BioGRID) [PMID 24412244]; DNAJC7 (BioGRID) [PMID 33957083]; DUSP6 (BioGRID) [PMID 28675297]; DYNLL1 (HPRD) [PMID 14760703]; EEF1A1 (BioGRID) [PMID 26344197]; EFTUD2 (BioGRID) [PMID 28515276]; EGFR (BioGRID) [PMID 24797263]; EGLN3 (BioGRID) [PMID 26972000]; ELAC2 (BioGRID) [PMID 26344197]; EMC2 (BioGRID) [PMID 27342126]; EZH2 (BioGRID) [PMID 36517590]; FAM98A (BioGRID) [PMID 26344197]; FBXO32 (BioGRID) [PMID 33462405]; FBXO6 (BioGRID) [PMID 22268729].
PFKM interacts with FERMT2 (BioGRID) [PMID 26344197]; FHL2 (BioGRID/HPRD) [PMID 12432079]; FLT3 (IntAct/BioGRID) [PMID 35384245]; GGH (BioGRID) [PMID 35831314]; HAX1 (BioGRID) [PMID 32877691]; HDAC6 (BioGRID) [PMID 35676659]; HGS (BioGRID) [PMID 19019082]; HIF1A (BioGRID) [PMID 25974097]; HIF1AN (IntAct/BioGRID) [PMID 26972000]; HPF1 (BioGRID) [PMID 26344197]; HSPA8 (BioGRID) [PMID 27684187, 32687490]; INS (BioGRID) [PMID 32457219]; INSR (IntAct/BioGRID) [PMID 35384245]; JOSD2 (BioGRID) [PMID 33082514]; KDF1 (BioGRID) [PMID 32239614]; KIF11 (IntAct/BioGRID) [PMID 26496610]; KIF23 (BioGRID) [PMID 31586073]; LAMTOR1 (BioGRID) [PMID 34079125]; LCK (BioGRID) [PMID 34079125]; LMTK3 (IntAct/BioGRID) [PMID 35384245]; LRRK2 (IntAct) [PMID 31046837]; LSM7 (IntAct/BioGRID) [PMID 21988832]; LZTS2 (BioGRID) [PMID 29395067]; MAN2B1 (BioGRID) [PMID 35831314]; MAP1B (BioGRID) [PMID 35777956].
PFKM interacts with MAP1LC3B (BioGRID) [PMID 33545068]; MAPK1 (BioGRID) [PMID 26344197]; MAPK12 (BioGRID) [PMID 35831314]; MAPK3 (IntAct/BioGRID) [PMID 18230642, 18624398]; MAPT (IntAct) [PMID 26402096, 35063084]; MCC (IntAct) [PMID 17353931]; MCFD2 (BioGRID) [PMID 26344197]; MIDEAS (IntAct/BioGRID) [PMID 26496610]; MMGT1 (BioGRID) [PMID 27342126]; MOV10 (BioGRID) [PMID 22658674]; MYC (BioGRID) [PMID 29467282]; MYCN (BioGRID) [PMID 35013218]; NAA40 (BioGRID) [PMID 33916271]; NDUFB2 (IntAct/BioGRID) [PMID 21988832]; NIN (BioGRID) [PMID 28718761]; NONO (BioGRID) [PMID 34017080]; NOS1 (HPRD) [PMID 10187848]; NRAS (BioGRID) [PMID 35831314]; NTRK1 (BioGRID) [PMID 25921289]; NTRK3 (IntAct/BioGRID) [PMID 35384245]; NXF1 (BioGRID) [PMID 22658674]; PAK4 (IntAct) [PMID 29100370]; PCBP1 (BioGRID) [PMID 22863883]; PCNA (BioGRID) [PMID 20849852]; PDGFRL (IntAct/BioGRID) [PMID 24412244].
PFKM interacts with PFKL (IntAct/BioGRID/HPRD) [PMID 6444721, 21988832, 22939629, 26344197]; PFKP (IntAct/BioGRID) [PMID 22863883, 22939629, 28514442, 29038421, 33961781]; PGRMC1 (BioGRID) [PMID 31067491]; PHB1 (BioGRID) [PMID 27025967]; PHGDH (BioGRID) [PMID 33082514]; PICALM (BioGRID) [PMID 26344197]; PKM (BioGRID) [PMID 26344197]; PLEKHA4 (BioGRID) [PMID 31091453]; POLR2C (BioGRID) [PMID 34079125]; PPP1CA (IntAct) [PMID 25593058]; PRC1 (BioGRID) [PMID 31586073]; PRKN (BioGRID) [PMID 35256949, 35509820]; PRPH (BioGRID) [PMID 34079125]; PRRC1 (BioGRID) [PMID 26344197]; PSMD5 (BioGRID) [PMID 26344197]; PSMG1 (BioGRID) [PMID 26344197]; PTPRF (BioGRID) [PMID 26344197]; RAC1 (BioGRID) [PMID 31871319]; RBKS (BioGRID) [PMID 35831314]; RHOBTB1 (BioGRID) [PMID 31871319]; RHOBTB2 (BioGRID) [PMID 31871319]; RHOF (BioGRID) [PMID 31871319]; RHOG (BioGRID) [PMID 31871319]; RHOH (BioGRID) [PMID 31871319]; RHOJ (BioGRID) [PMID 31871319].
PFKM interacts with RHOU (BioGRID) [PMID 31871319]; RHOV (BioGRID) [PMID 31871319]; RIPK4 (IntAct/BioGRID) [PMID 26972000]; RND2 (BioGRID) [PMID 31871319]; RYBP (IntAct) [PMID 34316702]; SARS1 (BioGRID) [PMID 26344197]; SFPQ (BioGRID) [PMID 26344197]; SFRP2 (IntAct/BioGRID) [PMID 24412244]; SFRP4 (IntAct/BioGRID) [PMID 24412244]; SIAH1 (IntAct/BioGRID) [PMID 25416956]; SLC6A5 (BioGRID) [PMID 33961781]; SNW1 (IntAct/BioGRID) [PMID 20467437, 26344197]; SPRTN (BioGRID) [PMID 33567341]; SQSTM1 (BioGRID) [PMID 33545068]; SULT1A1 (BioGRID) [PMID 35831314]; SUMO2 (BioGRID) [PMID 19394292, 32786267]; SUMO3 (BioGRID) [PMID 26344197]; TEAD1 (BioGRID) [PMID 25796446]; TEAD4 (BioGRID) [PMID 25796446]; TIPARP (BioGRID) [PMID 35439318]; TMPRSS4 (BioGRID) [PMID 34709727]; TP53 (BioGRID) [PMID 32807901]; TRAP1 (BioGRID) [PMID 33025742]; TRIM25 (BioGRID) [PMID 26344197]; TRIM67 (BioGRID) [PMID 36215168].
PFKM interacts with TUBA1A (IntAct/BioGRID) [PMID 29568061]; TUBB2A (BioGRID) [PMID 22863883]; UBC (BioGRID) [PMID 27182664]; UBTD1 (BioGRID) [PMID 24211586]; UBXN6 (BioGRID) [PMID 35831314]; VIRMA (BioGRID) [PMID 29507755]; XPO6 (BioGRID) [PMID 26344197]; YOD1 (BioGRID) [PMID 26344197]; ZBTB7A (BioGRID) [PMID 26446488]; ZDHHC5 (IntAct) [PMID 31402609]; ZNF746 (BioGRID) [PMID 25315684]; ZRANB1 (BioGRID) [PMID 35944360].
PFKM is in a complex with PFKL (IntAct) [PMID 11949936, 14681455].